PAK5 (Homo sapiens): relations recorded in curated interaction databases

PAK5 interacts with AMZ2 (IntAct/BioGRID) [PMID 28514442, 33961781]; AP1M1 (IntAct) [PMID 31515488]; AP2S1 (BioGRID) [PMID 17353931]; ARHGEF11 (IntAct/BioGRID) [PMID 28514442, 33961781]; ARHGEF19 (IntAct/BioGRID) [PMID 32296183]; ARHGEF2 (IntAct/BioGRID) [PMID 28514442, 33961781]; ARMC7 (IntAct/BioGRID) [PMID 25416956]; ARRB2 (IntAct/BioGRID) [PMID 17620599]; ATP5PD (BioGRID) [PMID 27499296]; ATP5PO (BioGRID) [PMID 27499296]; ATPAF2 (IntAct/BioGRID) [PMID 25416956, 25910212, 31515488]; AURKA (IntAct/BioGRID) [PMID 28514442, 32707033, 33961781]; BAD (HPRD) [PMID 9381178]; C1QBP (BioGRID) [PMID 27499296]; CARD9 (IntAct/BioGRID) [PMID 25416956, 31515488, 32296183]; CARMIL1 (IntAct/BioGRID) [PMID 28514442, 33961781]; CATSPER1 (IntAct/BioGRID) [PMID 32296183]; CCDC138 (IntAct/BioGRID) [PMID 28514442]; CCDC57 (IntAct/BioGRID) [PMID 32296183]; CCDC59 (IntAct/BioGRID) [PMID 17353931]; CCDC90B (BioGRID) [PMID 36736316]; CCNG1 (IntAct/BioGRID) [PMID 25416956, 31515488]; CDC42 (IntAct/BioGRID/HPRD) [PMID 11756552, 12032833, 20936779, 32296183, 32707033]; CHCHD2 (BioGRID) [PMID 27499296]; CLPB (BioGRID) [PMID 27499296].
PAK5 interacts with COA7 (BioGRID) [PMID 27499296]; CRBN (IntAct/BioGRID) [PMID 25416956, 31515488]; CSNK1D (IntAct/BioGRID) [PMID 32296183]; DBN1 (IntAct/BioGRID) [PMID 32707033]; DDX6 (IntAct/BioGRID) [PMID 32296183]; DGLUCY (BioGRID) [PMID 27499296]; DMD (BioGRID) [PMID 31219614]; DNPEP (BioGRID) [PMID 31219614]; DSG2 (IntAct/BioGRID) [PMID 32707033]; EMD (IntAct/BioGRID) [PMID 25416956]; EMG1 (HPRD) [PMID 16189514]; ENKD1 (IntAct/BioGRID) [PMID 32296183]; EXOSC1 (IntAct/BioGRID) [PMID 25416956]; FAM124B (IntAct) [PMID 31515488]; FAM83B (BioGRID) [PMID 33961781]; FBLN1 (IntAct/BioGRID) [PMID 28514442, 33961781]; FHL3 (IntAct/BioGRID/HPRD) [PMID 16189514, 31515488]; FYN (IntAct) [PMID 31413325]; GAN (BioGRID) [PMID 33961781]; GATD1 (IntAct/BioGRID) [PMID 28514442]; GCC1 (IntAct/BioGRID) [PMID 25416956]; GMPPA (IntAct/BioGRID) [PMID 28514442, 33961781]; GNAI1 (IntAct/BioGRID) [PMID 32707033]; GNAI2 (IntAct/BioGRID) [PMID 32707033]; GNAI3 (IntAct/BioGRID) [PMID 32707033].
PAK5 interacts with GNAS (IntAct/BioGRID) [PMID 32707033]; HIGD1A (IntAct) [PMID 17353931]; HSF1 (BioGRID) [PMID 36339263]; HTRA2 (BioGRID) [PMID 27499296]; HTT (IntAct) [PMID 32814053]; IDE (BioGRID) [PMID 27499296]; INA (IntAct/BioGRID) [PMID 32707033]; INKA1 (IntAct/BioGRID) [PMID 25416956, 31515488]; IQGAP1 (BioGRID) [PMID 31219614]; LENG1 (IntAct/BioGRID) [PMID 25416956]; LMNA (BioGRID) [PMID 31219614]; LNX1 (IntAct/BioGRID) [PMID 32296183]; LZTS2 (IntAct/BioGRID/HPRD) [PMID 16189514]; METAP1D (IntAct/BioGRID) [PMID 28514442, 33961781]; MIPEP (BioGRID) [PMID 27499296]; MRPL39 (IntAct/BioGRID) [PMID 28514442, 33961781]; MYO15B (BioGRID) [PMID 32296183]; NDUFV1 (BioGRID) [PMID 27499296]; NEFL (IntAct) [PMID 32814053]; NTAQ1 (IntAct/BioGRID) [PMID 32296183]; OBSL1 (IntAct/BioGRID) [PMID 28514442, 32707033, 33961781]; OXCT1 (BioGRID) [PMID 27499296]; PAK4 (IntAct/BioGRID) [PMID 26186194, 28514442, 33961781]; PCM1 (IntAct/BioGRID) [PMID 32707033]; PDLIM7 (IntAct/BioGRID) [PMID 16189514, 31515488].
PAK5 interacts with PECAM1 (IntAct) [PMID 32814053]; PITRM1 (BioGRID) [PMID 27499296]; PKM (IntAct) [PMID 24606918]; PLEC (IntAct/BioGRID) [PMID 32707033]; PLEKHN1 (IntAct) [PMID 29433439]; PLK1 (IntAct/BioGRID) [PMID 28514442, 33961781]; PML (BioGRID) [PMID 31219614]; PMPCA (BioGRID) [PMID 27499296]; PMPCB (BioGRID) [PMID 27499296]; POLDIP2 (BioGRID) [PMID 27499296]; PRPF31 (IntAct/BioGRID) [PMID 25910212, 32296183]; PRX (BioGRID) [PMID 31219614]; PSMF1 (IntAct/BioGRID) [PMID 19060904, 31515488]; PTPMT1 (BioGRID) [PMID 27499296]; PTPN21 (IntAct/BioGRID) [PMID 32296183]; PUS3 (IntAct/BioGRID) [PMID 32707033]; RAC1 (BioGRID/HPRD) [PMID 11756552]; RBCK1 (HPRD) [PMID 16189514]; RBM6 (IntAct/BioGRID) [PMID 28514442]; RET (BioGRID) [PMID 32707033]; RHOJ (IntAct/BioGRID) [PMID 32296183]; RPA3 (IntAct/BioGRID) [PMID 17353931]; S100A7 (IntAct/BioGRID) [PMID 17353931]; S100A9 (IntAct/BioGRID) [PMID 17353931]; SFN (IntAct) [PMID 36931259].
PAK5 interacts with SORBS3 (IntAct/BioGRID) [PMID 25416956]; SPTAN1 (IntAct/BioGRID) [PMID 32707033]; SRSF11 (BioGRID) [PMID 36394206]; SUPT4H1 (IntAct/BioGRID) [PMID 28514442]; SUPT5H (IntAct/BioGRID) [PMID 28514442, 33961781]; TANC2 (IntAct/BioGRID) [PMID 28514442, 33961781]; TBC1D2B (IntAct/BioGRID) [PMID 28514442, 33961781]; TOP2A (BioGRID) [PMID 31219614]; TP53 (IntAct/BioGRID) [PMID 32707033]; TSGA10 (IntAct/BioGRID) [PMID 32296183]; TTC19 (BioGRID) [PMID 27499296]; TUBGCP4 (IntAct/BioGRID) [PMID 16189514, 31515488]; UBR2 (IntAct/BioGRID) [PMID 28514442]; USP7 (IntAct/BioGRID) [PMID 28514442]; UXT (IntAct/BioGRID) [PMID 25416956, 31515488]; WFS1 (IntAct) [PMID 32814053]; XPNPEP3 (BioGRID) [PMID 27499296]; YWHAB (IntAct/BioGRID) [PMID 32707033]; YWHAE (IntAct/BioGRID) [PMID 32707033, 36931259]; YWHAG (IntAct/BioGRID) [PMID 32707033, 36931259]; YWHAH (IntAct/BioGRID) [PMID 32707033]; YWHAQ (IntAct/BioGRID) [PMID 32707033]; YWHAZ (IntAct/BioGRID) [PMID 28514442]; ZNF598 (IntAct/BioGRID) [PMID 28514442].